somite rostral/caudal axis specification
Bos taurus, Gene Ontology annotations

The establishment, maintenance and elaboration of the rostro-caudal axis of a somite, prior to the morphological formation of a somite boundary.

Identifier: GO:0032525
Synonyms: somite rostrocaudal axis specification
Parent terms: is a embryonic axis specification; is a anterior/posterior axis specification; part of somitogenesis
Aspect: biological process
Evidence codes: IBA biological aspect of ancestor

Genes annotated directly (2):
- MESP1 (mesoderm posterior bHLH transcription factor 1): involved in, IBA
- MESP2 (mesoderm posterior bHLH transcription factor 2): involved in, IBA
